Therapeutic Target Database, successful target

Drugs by highest clinical status
Approved: Pentamidine (inhibitor); Lactoferrin (inhibitor)
Discontinued in Phase 2: APC-2059 (inhibitor); APC-366 (inhibitor)
Terminated: BABIM (inhibitor); BAY-17-1998 (modulator); BAY-44-3428 (inhibitor)
Investigative: AMG-126737 (inhibitor); Lactoferrin (inhibitor); MOL 6131 (inhibitor); BMS-262084 (inhibitor); Grassystatin a (inhibitor)

Function: May play a role in innate immunity. Isoform 2 cleaves large substrates, such as fibronectin, more efficiently than isoform 1, but seems less efficient toward small substrates. Tryptase is the major neutral protease present in mast cells and is secreted upon the coupled activation-degranulation response of this cell type.
EC number: EC 3.4.21.59
Class: Peptidase
Synonyms: Tryptase-1; Tryptase alpha-1; Tryptase I; TPSB1; TPS2; TPS1
Gene: TPSAB1
Target: Tryptase alpha/beta-1 (Tryptase)
